gga-miR-7448-5p
Gallus gallus, miRDB v6.0

Method: targets predicted by MirTarget, scored from 50 to 100; a score above 80 is most likely real

Predicted targets, score 80 to 90 (20):
BGN CCP110 CDC34 CHAD FOXQ1 GSTK1 KCNC1 LOC107051846 LOC418423 MTHFD1L NR3C2 PRR5L RNF180 SLC13A3 SMAP1 TMEM129 UBN1 XKR6 ZBTB46 ZNF407

Predicted targets, score 90 to 100 (8):
- CNTN3 (contactin 3)
- ERCC6L2 (ERCC excision repair 6 like 2)
- H3-3B (H3.3 variant histone B)
- HEBP2 (heme binding protein 2)
- KCNK4 (potassium channel, subfamily K, member 4)
- LIMK2 (LIM domain kinase 2)
- LY86 (lymphocyte antigen 86)
- MFSD4A (major facilitator superfamily domain containing 4A)

Transcript models since retired from RefSeq, score 80 or more (30):
- XM_015276099
- XM_015276101
- XM_015278478
- XM_015278479
- XM_015278480
- XM_015278481
- XM_015278482
- XM_015278483
- XM_015282424
- XM_015282427
- XM_015287209
- XM_015293226
- XM_015293227
- XM_015293641
- XM_015294649
- XM_015294650
- XM_015294651
- XM_015294652
- XM_015294654
- XM_015294656
- XM_015294657
- XM_015294659
- XM_015294660
- XM_015296607
- XM_015296610
- XM_015296612
- XM_015298029
- XM_015298031
- XM_414478
- XM_420237
